Organism: Homo sapiens
Source: ChEA3 tissue library, liver
Content: genes co-expressed with the factor in samples of this tissue

Co-expressed genes (300):
STRIP1, PDXDC1, MLEC, INHCAP, CTD-2666L21.1, LA16C-306E5.2, GS1-259H13.13, RP11-23J9.7, AC213203.1, ZNF518A, SMURF2P1, VPS11, ALX3, ENPP7P4, CCL27, ATE1OSP, SLC30A5, AC144568.4, TBC1D26, AC018804.6, RPSAP41, RP11-23J9.6, RP3-465N24.5, RP11-611O2.3, EIF2AK3,
RP11-382B18.5, RP11-453E17.3, CA5B, ZNF705EP, RP11-303G3.6, CHFR, AC092798.2, PARGP1, AC092835.2, RP11-274B21.13, RPL23AP34, AC010642.2, SCAMP1, RP11-848P1.9, FGF10, OR2A1, CH17-478G19.2, XX-FW81066F1.2, ULK4P2, BMS1P7, ST3GAL1P1, AC005779.2, BMS1P4, PCBP2P1, PCBP2,
MIPEPP3, ERICH6, CCDC150P1, FAM25A, RP11-307N16.6, FAM91A1, API5P2, RCN1, BP-2171C21.2, RP11-403I13.4, GLUD1P3, YTHDF3, AC007228.8, RP11-342A23.1, RP11-478C6.2, RP11-343C2.9, SPINK7, HCG22, BMS1P21, ST13P5, HSFY2, CCDC179, PARG, PGBD4P3, RP11-84A14.6,
RP11-343C2.7, FAM238B, RP11-157L3.6, RP11-508N22.9, CTD-2285G11.1, SCGB1A1, RP13-210D15.4, H3P4, RP11-15B24.3, RP5-937E21.8, PFN1P6, TEX12, GLUD1P6, CLCA4, AP002884.2, GPR79P, ANTXRLP1, PPP1R2P2, RP11-403I13.9, RP11-369J21.13, FAM238A, LMAN1L, HSD3BP5, CTD-2547E10.6, RP11-407P15.1,
FAM91A3P, RP11-123K3.4, IDI2, UBE2L2, AC007389.1, DEFB109D, PSPC1P1, ZNF705A, RP4-614O4.11, CTD-2313N18.7, PRIM2, RPL13P6, CALML3, MUC22, PSMB3P2, OFD1P6Y, CLDN34, RP11-77K12.5, AC018735.1, RPL23AP51, PTCHD3P1, TSSK1B, RP11-741G21.1, RP11-73B2.6, PFN1P3,
AC010547.9, RP11-605P22.1, HNRNPA1P7, RP11-69H7.2, IMPA1P1, AL365273.1, AC243587.1, HMGN2P5, RPS21P4, RP11-346J10.2, CLCP1, RP11-25H11.1, MRPL35P3, C5orf67, NUS1P2, PDE4DIPP4, AC023908.1, FADS2B, RP11-100G15.12, RP11-505K9.4, FAM25BP, SLC6A21P, FBP2, RP11-1221G12.2, COX7BP2,
RP11-475I24.9, OR6M3P, TRIM26BP, AC025263.3, RP11-795F19.5, ADAD2, RP11-885B4.2, NFATC3, PPP1R2, OR5AK2, TRGV1, MED28P7, ESRRAP2, HNRNPA1P62, C3orf80, ENPP7P7, SIGLEC22P, AF011889.5, RP11-723O4.3, RP11-128B16.5, ASB15, TRGV2, CTC-312O10.2, RP11-212P7.1, RP11-27I1.4,
RP11-58C22.1, RP11-403P17.5, RP4-777O23.3, CCPG1, AC000095.12, RP11-727A23.1, HAPSTR1, GCSHP3, HMGN2P38, HMGN2P28, RP11-10G12.2, CTD-2207L17.1, DEFB109B, WASHC2FP, RP11-55J15.2, LRRC77P, RNF2P1, RBBP4P2, GAPDHS, OR5BK1P, HNRNPCP2, IFITM4P, RP11-206L10.8, GOLGA8M, RP11-322E11.6,
ENPP7P1, TDH, LRTM3, FAM90A26, RP11-697N18.3, EAF1, ADRB3, HMGN2P27, OR2C3, H3-7, SUGT1P1, SPTLC1P1, PDZK1P1, RP11-98L12.2, ABHD16A, RP11-43F13.1, BMS1P3, ZP3RP, OOSP1, ANKRD7, CSNK2A3, RP11-834C11.7, AC130709.1, CFAP99, RP11-553K23.2,
TRPC5OS, CTC-490E21.12, RP11-74C1.2, EEF1DP2, CEP164P1, HMGB3P20, LRRC63, RPS10P16, RP11-214K3.25, DCP1A, RP11-15H20.8, ANKRD20A17P, RSU1P3, MYLK4, ADAM20P1, LINC00674, CRNN, PFN1P4, TSSK2, RAB40A, RP5-1173I20.1, RIOX1, RP11-330M2.4, RP11-141C7.5, LINC03124,
ULK4P1, SVIL2P, RP11-6B6.3, RP11-236F9.2, RP11-295P9.13, RP11-727A23.8, NLRP3P1, OR6E1P, RP11-702H23.2, RP11-402G3.3, NBPF5P, PKD1L3, BMS1P2, RP11-143H17.1, AC004381.8, RP11-1281K21.2, RP5-1065J22.4, PGA5, MT1CP, AC073135.8, CICP6, TMED7-TICAM2, ZFP92, YWHAEP7, RP3-454G6.2,
GNRHR, OR5BT1P, RP1-37E16.12, DPPA2P3, AC009120.3, RP11-495P10.10, PYY2, ZNRF2P2, RPS4XP16, RAB40AL, RP11-266K4.1, POLDIP2, SDHAP1, OR10J7P, OR5AK1P, UBXN8, CD99P1, MRPS31P4, PPP1R2B, ADIPOQ, VN1R34P, CASP8AP2, ZNF839, GLUD1P2, ETDB

Transcription factor: ZNF550 (zinc finger protein 550)
